mesonephric tubule development
Homo sapiens, miEAA, miRPathDB GO Biological process mature

microRNAs (32):
hsa-miR-200c-3p, hsa-miR-21-5p, hsa-miR-203a-3p, hsa-miR-429, hsa-miR-212-3p, hsa-miR-206, hsa-miR-744-5p, hsa-miR-451a, hsa-miR-29b-3p, hsa-miR-205-5p, hsa-miR-200b-3p, hsa-miR-153-3p, hsa-miR-196b-5p, hsa-miR-146a-5p, hsa-miR-27a-3p, hsa-miR-93-5p, hsa-miR-125a-5p, hsa-miR-199a-5p, hsa-miR-135a-5p, hsa-miR-133b, hsa-miR-424-5p, hsa-miR-574-3p, hsa-miR-494-3p, hsa-miR-503-5p, hsa-miR-200a-3p,
hsa-miR-185-5p, hsa-miR-34a-3p, hsa-miR-145-5p, hsa-miR-148a-3p, hsa-miR-132-3p, hsa-miR-378a-3p, hsa-miR-324-3p
